Organism: Drosophila melanogaster
Source: FlyEnrichr library GO Biological Process GeneRIF Predicted zscore
Set type: genes predicted for the term from their co-expression with genes already linked to it

Genes (50):
Ptp69D, PDZ-GEF, AGO1, l(2)gl, fs(1)h, Atg17, klar, spen, Cip4, chif, Tnks, skd, ssp2, lola, Mi-2, Fak, N, Rok, RhoGAPp190, sl, CtBP, pod1, Ino80, brat, shg,
Nup153, Psi, jing, Mrtf, enok, Crtc, Ptp10D, Sirt1, ewg, S, Ubr3, psq, PlexB, Spt6, Sxl, mnb, hang, DCP2, Gug, wde, fz, Kdm5, mahe, da, Set8

Set: negative regulation of feeding behavior (GO:2000252)
